phimosis
Homo sapiens, Harmonizome dataset DISEASES Text-mining Gene-Disease Association Evidence Scores

Set type: disease
Association: gene-disease associations from automated text-mining of biomedical literature
Measurement: association by text-mining

Genes (35):
WASHC4 RPL6 FLAD1 SNRPD1 KLK15 HOXA13 PEX19 NPTXR AIM2 AR CD2 SRD5A2 GRAP NPPC CDKN2A ATF3 LAX1 PER3 LYVE1 MCM8 EIF4E PIP DCXR ANXA1 CD58
PHB2 NAMPT CD6 PTER CAMP BMP2 RNASE3 SRCIN1 KLK3 CD34
